GO term: eukaryotic translation initiation factor 2B complex
Species: Bos taurus
Database: Gene Ontology annotations
Description: A multisubunit guanine nucleotide exchange factor which catalyzes the exchange of GDP bound to initiation factor eIF2 for GTP, generating active eIF2-GTP. In humans, it is composed of five subunits, alpha, beta, delta, gamma and epsilon.
Identifier: GO:0005851
Synonyms: eIF-2B; eif2B
Parent terms: is a guanyl-nucleotide exchange factor complex; part of cytoplasm
Aspect: cellular component
Evidence codes: IBA biological aspect of ancestor; IEA electronic annotation; ISS sequence or structural similarity

Genes annotated directly (5):
- EIF2B2 (eukaryotic translation initiation factor 2B subunit beta): part of, ISS; IBA; IEA; ISS PMID:27023709
- EIF2B5 (eukaryotic translation initiation factor 2B subunit epsilon): part of, IBA; IEA
- EIF2B1 (eukaryotic translation initiation factor 2B subunit alpha): part of, IEA; IBA; ISS PMID:27023709
- EIF2B3 (eukaryotic translation initiation factor 2B subunit gamma): part of, IEA; ISS; IBA; ISS PMID:27023709
- EIF2B4 (eukaryotic translation initiation factor 2B subunit delta): part of, IBA; IEA; ISS; ISS PMID:27023709
